SPI1-22096565-GC-B-MOUSE
Mus musculus (genes given as human orthologs), Harmonizome dataset ChEA Transcription Factor Binding Site Profiles

Study: PMID:22096565
Set type: transcription factor binding site profile
Association: gene-transcription factor binding site profile associations from low-throughput or high-throughput transcription factor functional studies
Measurement: association by data aggregation

Genes (1463):
AAMP, AAR2, ABCB8, ABCC1, ABCF2, ABHD14A, ABRACL, ABRAXAS2, ACAD9, ACAP2, ACBD5, ACIN1, ACKR2, ACOX3, ACP2, ACTB, ACTR2, ADAMTS4, ADAMTS6, ADAR, ADAT1, ADGRG5, ADGRL1, ADPGK, ADPRH,
AEBP2, AGBL5, AGPS, AHSA1, AIF1, AIPL1, AKAP10, AKAP13, AKIRIN1, AKNA, ALDH18A1, ALDH1A2, ALDH6A1, ALDOA, ALG12, ALS2, AMZ2, ANAPC4, ANK3, ANKLE2, ANKRD13A, ANKRD24, ANKRD42, ANKUB1, ANO6,
ANTXR2, ANXA11, ANXA6, AP1M1, AP1S3, AP2A1, AP3M2, AP4M1, APBB1IP, APCS, APH1A, APLF, ARAP1, ARHGAP1, ARHGAP11A, ARHGAP15, ARHGAP25, ARHGAP27, ARHGAP6, ARHGDIA, ARHGEF2, ARHGEF6, ARID5A, ARIH1, ARL4A,
ARL6IP1, ARL6IP5, ARMC5, ARMC7, ARMH3, ARPC4, ARPP19, ARRDC2, ARSK, ASF1B, ASH2L, ASS1, ASTE1, ASTL, ASXL1, ATAD1, ATF5, ATF7, ATG9B, ATM, ATP5MC1, ATP5MG, ATP6V0A1, ATP6V1A, ATP6V1D,
ATP7A, ATXN3, ATXN7L1, AZI2, B2M, BCAP31, BCAT2, BCL11A, BCL2A1, BCL2L14, BCL9L, BCO2, BCOR, BCS1L, BEND6, BFSP2, BHLHE40, BICD2, BIRC3, BIVM, BLK, BLNK, BLZF1, BNIP2, BNIP3,
BNIP3L, BOP1, BRAF, BRAT1, BRCA1, BRD9, BRICD5, BRPF1, BSDC1, BSPRY, BST1, BTC, BTK, BTRC, BUB3, C12orf57, C12orf60, C14orf119, C15orf40, C16orf54, C1orf174, C1orf54, C1QB, C2CD3, C3,
C6orf118, C8orf48, CAB39L, CABYR, CAD, CALCOCO1, CANT1, CANX, CAP1, CAPG, CAPN10, CAPZA1, CARHSP1, CASKIN2, CASP1, CASP3, CASP8, CASP8AP2, CASP9, CASTOR3P, CATSPERG, CBFA2T3, CBFB, CBL, CBLN3,
CCDC102A, CCDC122, CCDC146, CCDC174, CCDC18, CCDC180, CCDC28B, CCDC50, CCDC86, CCDC88A, CCDC90B, CCL25, CCNG1, CCNG2, CCNI, CCNT1, CCP110, CCR1, CCR7, CD180, CD19, CD2BP2, CD300LF, CD37, CD40,
CD47, CD5, CD52, CD53, CD68, CD69, CD72, CD79A, CD80, CD82, CD84, CD86, CDADC1, CDC26, CDC42SE1, CDH17, CDIPT, CDK9, CDKN2AIP, CEBPZ, CELF2, CENPA, CENPL, CEP128, CEP57,
CEP95, CFAP20, CFAP210, CFAP43, CFB, CFL1, CFP, CHAF1A, CHD1, CHEK2, CHMP2A, CHST11, CHST12, CHURC1, CIAO2B, CIITA, CIMAP3, CIPC, CITED2, CKAP4, CKS1B, CKS2, CLASP1, CLASRP, CLCN2,
CLDN10, CLDND1, CLEC12A, CLP1, CLPP, CLPX, CLTA, CMTM3, CNBD2, CNEP1R1, CNOT2, CNOT6L, CNOT8, CNP, CNR2, CNRIP1, CNST, COG4, COG8, COL16A1, COMMD5, COMMD6, COPA, COX10, COX16,
COX7A1, CP, CPNE2, CPT1A, CRADD, CRAT, CREB3, CRELD2, CREM, CRIPT, CRLF3, CS, CSDC2, CSNK1G1, CSTF3, CTDNEP1, CTPS2, CTSS, CTSZ, CTU1, CTU2, CUEDC2, CXCL10, CYBB, CYBC1,
CYP46A1, CYP51A1, CYTH1, CYTIP, DAPP1, DARS1, DARS2, DAZAP1, DAZAP2, DBI, DBP, DBT, DCAF11, DCLRE1C, DCPS, DCTN4, DCTN5, DDIAS, DDIT3, DDX23, DDX5, DDX55, DENND4A, DENND4B, DENND5A,
DERL1, DERL2, DGKA, DGUOK, DHCR7, DHX30, DHX33, DHX57, DIAPH1, DIDO1, DMWD, DMXL1, DNA2, DNAJA1, DNAJA2, DNAJB6, DNAJB7, DNAJB9, DNAJC1, DNAJC10, DNAJC16, DNAJC2, DNAJC9, DNMT3A, DOCK2,
DOCK4, DOCK5, DOCK8, DOK3, DOT1L, DPEP2, DPP3, DRAM2, DTL, DTX1, DUS3L, DUSP11, DUSP13B, DUSP2, DUSP6, DVL2, DYNC2I2, DYNLT2, DYNLT4, E4F1, EBAG9, EBP, EDN1, EEF1B2, EEF1G,
EEF2K, EHD1, EIF2B2, EIF3A, EIF3J, EIF3K, EIF4A1, EIF4A2, EIF4EBP2, EIF5B, ELF1, ELK4, ELMO1, ELOC, ELP3, ELP5, EMC4, EMC9, EML5, EMP3, ENDOU, ENO2, ENTPD1, ERCC6L, ERGIC2,
ERI1, ERICH1, ERP29, ESCO1, ESYT1, ETF1, ETV1, ETV6, EVI2A, EVI2B, EXOC2, EXOC7, EXOSC7, EZH1, F2RL1, FAH, FAM114A2, FAM124B, FAM168A, FAM174A, FAM53A, FAM76B, FANCC, FARSB, FBRS,
FBXL12, FBXL9P, FBXO24, FBXO33, FBXO38, FCGR2B, FCHO2, FCRL1, FEM1A, FERRY3, FGD2, FGD3, FGF9, FHIT, FKBP15, FLOT1, FMC1, FNBP4, FNDC11, FOS, FOXQ1, FREY1, FTL, FUCA1, FUS,
FYN, G2E3, GABARAP, GABPB2, GALNT4, GAMT, GAS2, GATB, GATM, GBA2, GBP4, GBP7, GCC2, GEMIN7, GFI1B, GID8, GIGYF2, GIMAP5, GIMAP6, GIN1, GMEB2, GMFG, GMPR2, GMPS, GNA13,
GNAI3, GNB2, GNG2, GOLGB1, GOSR2, GPAA1, GPD2, GPR108, GPR18, GPR84, GPX1, GRAMD1A, GRAMD2B, GRIK5, GRIN2C, GRIPAP1, GRK4, GSK3A, GSK3B, GSTCD, GSTO2, GSTT2, GTPBP1, GTPBP4, GUSB,
H1-3, H2AC13, H2AC14, H2AC15, H2AC20, H2AC21, H2AC4, H2AC6, H2AC7, H2AC8, H2BC11, H2BC13, H2BC15, H2BC21, H2BC8, H3C10, H3C2, H3C3, H3C4, H3C6, H3C8, H4C11, H4C12, H4C4, H4C6,
H4C8, H4C9, HAAO, HACD3, HAUS2, HCLS1, HCST, HDAC3, HDDC2, HDLBP, HELLS, HELQ, HERPUD2, HEXIM1, HEXIM2, HIBCH, HIF3A, HIKESHI, HIP1R, HIVEP1, HIVEP3, HLA-A, HLA-DMB, HLA-DOA, HLA-G,
HLX, HMBOX1, HMG20A, HMGB1, HMGN3, HMX2, HNRNPC, HNRNPF, HNRNPL, HNRNPUL1, HNRNPUL2, HOXA1, HOXC10, HPGDS, HPS6, HSCB, HSD17B12, HSF1, HSP90B1, HSPA13, HSPA1L, HYPK, IBTK, ICAM1, ID2,
ID3, IER2, IER3, IFI30, IFT122, IGSF9, IKZF1, IL1B, IL4I1, IL5RA, IMP4, INCENP, ING4, INHBA, INIP, INPP5D, INPP5E, INPP5F, INTS14, INTS5, INTS6, INTS7, INTS9, IPCEF1, IPO11,
IQCC, IQCE, IRAG2, IRAK1BP1, IREB2, IRF2, IRF2BPL, IRF5, IRF9, IRGC, IRGM, ISCA1, ISG20, ISG20L2, ITGA4, ITGAL, ITPR2, ITPR3, ITSN1, ITSN2, JDP2, JOSD1, JTB, JUNB, KAT6B,
KAT7, KAZALD1, KAZN, KCNE3, KCNMB4, KCNQ5, KCTD12, KDM2B, KDM5A, KHDC4, KHDRBS1, KIAA0586, KIF3B, KLF7, KLF9, KLHL26, KLHL28, KLHL8, KMO, KMT2E, KMT5C, KNL1, KPNA4, KREMEN2, KY,
KYNU, L3MBTL3, LALBA, LAMTOR2, LAPTM5, LAT2, LATS2, LCP1, LCP2, LILRB3, LIMD2, LIMS1, LIN37, LIN52, LIPE, LNX1, LOC102288414, LONP2, LPIN3, LPXN, LRCH4, LRIF1, LRP10, LRRC23, LRRC28,
LRRC57, LRRK1, LSG1, LSM2, LSP1, LST1, LTB, LTN1, LY96, LYL1, LYN, M6PR, MADD, MALT1, MAN2B2, MANBA, MANBAL, MAP3K12, MAP3K8, MAP4K1, MAPKAPK2, MARF1, MATCAP1, MAZ, MBD4,
MBD6, MBOAT7, MCM7, MCM9, MCMBP, MDC1, MDH1, MEF2C, MEF2D, MEIG1, MEN1, MESD, METTL27, METTL4, MEX3C, MFAP3, MFSD12, MFSD2A, MIB1, MICU1, MIS12, MIS18BP1, MKNK2, MLLT11, MMP14,
MMS19, MNT, MOB1A, MOCS1, MOG, MOSPD3, MPDU1, MPHOSPH8, MREG, MRPL47, MRPL52, MRPS16, MRPS18B, MRPS18C, MS4A1, MSTO1, MTERF1, MTERF2, MTHFD1L, MTHFD2, MTMR14, MTMR4, MTRF1, MTVR2, MUS81,
MUTYH, MVP, MX1, MX2, MYG1, MYL11, MYL12A, MYO1C, N4BP2L1, NAA16, NAA50, NACC1, NAGA, NAIF1, NAIP, NARF, NAT2, NBR1, NCEH1, NCF1, NCF2, NCF4, NCKAP1L, NCOA4, NCSTN,
NDE1, NDFIP1, NDUFA10, NDUFA13, NDUFAF7, NDUFB5, NDUFS1, NDUFS2, NDUFS4, NDUFV1, NECAP1, NEDD4, NEDD8, NEK11, NFAT5, NFATC2, NFIA, NFKB1, NFKBIA, NFKBIE, NFYA, NIF3L1, NINJ2, NIP7, NME1,
NME7, NMT1, NOP10, NOP14, NOP2, NOSIP, NOXA1, NPAT, NR1H2, NRDC, NRM, NT5DC1, NTMT1, NUB1, NUBP1, NUBP2, NUCB2, NUDC, NUDT15, NUDT21, NUP43, NUP54, NUP62, NUTM1, OARD1,
OASL, OCEL1, ODAD3, ODR4, OGFOD1, OGG1, OOSP1, OPTN, OR2V1, ORAI2, ORAI3, OSBPL3, OSTF1, OTUB1, OVCH2, OXSR1, P2RX4, P2RY10, P2RY12, P4HB, PA2G4, PACC1, PADI2, PAGR1, PAK2,
PALB2, PARP11, PARP8, PARS2, PATJ, PAXX, PBXIP1, PC, PCBP4, PCED1A, PCMT1, PCNA, PCNX4, PCYT1A, PDCD10, PDCD11, PDE4B, PDLIM2, PEAK1, PECAM1, PEMT, PES1, PEX11G, PF4, PGAP3,
PGAP6, PGGHG, PHETA2, PHF11, PHF12, PHF23, PHOSPHO2, PHYH, PI4KA, PIAS1, PICALM, PIGF, PIGN, PIGT, PIK3AP1, PIK3IP1, PIK3R2, PIK3R3, PIK3R5, PIMREG, PIP4K2B, PIP5K1A, PLAT, PLCG2, PLD4,
PLEK, PLEKHA1, PLEKHA2, PLEKHM3, PLET1, PLIN3, PLP2, PLPBP, PLPP1, PLPP4, PLSCR1, PML, PNKD, PNRC2, POC1B, POGLUT2, POLA1, POLD4, POLE2, POLM, POLR2A, POLR2G, POLR2H, POLR2M, POLR3D,
POP7, POU2AF1, POU2F1, PPA2, PPFIBP2, PPIL3, PPIP5K2, PPM1B, PPM1K, PPM1M, PPME1, PPP1CA, PPP1R10, PPP1R11, PPP1R16B, PPP1R18, PPP1R3C, PPP2R1A, PPP2R5C, PPP4C, PPP4R3B, PPP6C, PPT1, PQBP1, PRCC,
PRDX5, PRDX6, PREB, PRELID1, PREPL, PRG1, PRIMPOL, PRKCD, PRKCSH, PRKD2, PRKRIP1, PRP4K, PRPF38B, PRPF4, PRPF6, PRR13, PRRC1, PRRG2, PRRG4, PRX, PRXL2C, PSAP, PSAT1, PSEN1, PSMA5,
PSMB8, PSMC1, PSMC2, PSMD8, PSME2, PTBP3, PTEN, PTGR2, PTPA, PTPN18, PTPN2, PTPN6, PTPRA, PTPRJ, PTRH2, PVT1, PYM1, QDPR, QRSL1, RAB11B, RAB19, RAB1A, RAB21, RAB25, RAB2B,
RAB39A, RAB43, RAB5A, RAB8B, RABGAP1L, RABGGTA, RACK1, RAD51AP1, RAD54B, RAET1E, RAF1, RALB, RALY, RANBP1, RAP2A, RASAL3, RASL10A, RASSF1, RBBP4, RBBP9, RBL2, RBM12B, RBM38, RCHY1, RCSD1,
REEP5, RELCH, RELL1, RELL2, REN, RFX4, RFX7, RGP1, RHOBTB1, RHOG, RHOH, RIC1, RIC8B, RICTOR, RIMOC1, RINL, RIOK3, RIOX1, RIT2, RMND5B, RNASE6, RNF114, RNF126, RNF13, RNF133,
RNF183, RNF24, RNF31, RNF4, RNF44, RNF6, RNFT2, ROCK2, RORB, RPL10, RPL13A, RPL18A, RPL27A, RPL28, RPL36A, RPL37, RPL41, RPL5, RPL6, RPL8, RPS11, RPS14, RPS15A, RPS19, RPS25,
RPS26, RPS3, RPS5, RRAD, RSPH3, RTN4IP1, RUMY1, RUSC1, S100A10, SAFB, SAFB2, SAMD10, SAMD4B, SAMD8, SAMHD1, SAMSN1, SASS6, SAXO5, SBDS, SCAMP2, SCIMP, SCP2, SDHAF1, SEC14L1, SEC23B,
SEC23IP, SEM1, SEMA6C, SENP2, SEPTIN1, SEPTIN2, SERINC5, SERPINI1, SESN2, SET, SETD1B, SETMAR, SF1, SF3B1, SF3B3, SFXN3, SFXN4, SH2D3C, SH3BP1, SH3BP5, SH3GL1, SH3TC1, SHC1, SHISA5, SHTN1,
SIGLEC10, SIN3A, SIRT6, SKIL, SLAMF6, SLAMF9, SLC12A6, SLC15A3, SLC17A5, SLC25A17, SLC25A19, SLC25A25, SLC30A5, SLC31A1, SLC35F5, SLC37A2, SLC37A3, SLC39A10, SLC39A13, SLC41A1, SLC45A4, SLC51B, SLC5A5, SLC71A2, SLC7A7,
SLC9A2, SLFN12, SLFN13, SLPI, SMARCA2, SMARCAL1, SMARCD2, SMG1, SMG7, SMIM3, SMIM7, SMPD3, SNAI1, SNAP29, SNAPC5, SNRK, SNRPA, SNX20, SNX30, SNX32, SP1, SP100, SP110, SP2, SPAG5,
SPAG7, SPAG9, SPATA17, SPATA2, SPEF2, SPIB, SPIDR, SPMAP2L, SPPL2A, SPRING1, SPSB3, SPTLC2, SRA1, SRF, SRGAP2, SRP54, SRRM1, SSBP3, SSBP4, SSH2, ST3GAL1, ST3GAL2, ST6GALNAC3, ST7, ST7L,
STAT3, STAU1, STIM1, STING1, STK11IP, STK4, STOML1, STRADA, STX6, SUSD3, SWSAP1, SYF2, SYK, SYNE2, SYNGR4, TACC3, TADA3, TAGAP, TAPBPL, TARBP2, TARS2, TASL, TBC1D1, TBC1D10B, TBC1D10C,
TBC1D20, TBL1X, TBX4, TCAM1P, TCEANC2, TCERG1, TCF3, TCIRG1, TEDC1, TESK2, TEX9, TFB2M, TFG, TGFB1, THAP6, THOP1, THUMPD3, TICAM2, TIMELESS, TIMM17B, TIMM29, TIMM9, TJP1, TLCD3A, TLCD3B,
TLN1, TLNRD1, TLR4, TLR6, TLR9, TMBIM6, TMED5, TMEM116, TMEM129, TMEM143, TMEM151B, TMEM167B, TMEM168, TMEM184C, TMEM208, TMEM229B, TMEM230, TMEM26, TMEM33, TMEM38A, TMEM42, TMEM50A, TMEM59, TMEM67, TMSB4X,
TMT1A, TMTC2, TMTC4, TMX1, TNFAIP3, TNKS, TNNI2, TNPO3, TOB2, TOE1, TOGARAM1, TOMM34, TOR1AIP1, TOR4A, TOX4, TP53INP1, TPP2, TPR, TPTE2, TRAF1, TRAF3IP2, TRAF3IP3, TRAF7, TRAPPC4, TRAPPC9,
TREX1, TRIM25, TRIM28, TRIM34, TRIM39, TRIM5, TRIM56, TRIM8, TRIP10, TRIP13, TRIP4, TRIT1, TRMT1, TRMT112, TRMT13, TRMT2A, TRMT44, TRNT1, TRPV2, TSEN34, TSEN54, TSLIG1, TSPAN14, TSPAN32, TSSC4,
TSSK6, TTBK1, TTC1, TTC23, TTC41P, TTC9C, TTF1, TTPAL, TUBA1C, TUBB, TUBB2B, TUBB3, TUT1, TUT4, TWF2, TXN2, TXNDC9, TXNL4B, TYMP, TYW1, U2AF1L4, UBAC2, UBAP1, UBC, UBE2M,
UBE2S, UBE2Z, UBL5, UBQLN4, UBTD1, UBXN1, UBXN11, UCP2, UFC1, UFM1, UMPS, UNC13A, USE1, USF1, USF3, USP53, USP54, USPL1, UTP14A, UTP6, UVRAG, VAMP1, VBP1, VCPIP1, VGLL4,
VIPAS39, VKORC1L1, VMA22, VMP1, VPS16, VPS26A, VPS35L, VPS37B, VPS53, VRK1, VRK3, WAS, WASHC5, WBP11, WDPCP, WDR11, WDR35, WDR43, WDR59, WDR75, WDR89, WFDC5, XDH, XPO6, XRCC5,
XRN2, XTBD1, YIPF2, YJU2, YWHAG, ZBED5, ZBTB3, ZBTB32, ZBTB39, ZBTB5, ZC3H10, ZC3H8, ZC3HAV1, ZDHHC3, ZFP28, ZFP36, ZFP90, ZFP91, ZFR, ZFX, ZNF142, ZNF143, ZNF219, ZNF22, ZNF24,
ZNF263, ZNF274, ZNF276, ZNF277, ZNF296, ZNF326, ZNF384, ZNF385A, ZNF408, ZNF426, ZNF444, ZNF445, ZNF471, ZNF473, ZNF512, ZNF512B, ZNF513, ZNF526, ZNF560, ZNF565, ZNF574, ZNF597, ZNF608, ZNF613, ZNF646,
ZNF667, ZNF668, ZNF688, ZNF706, ZNF710, ZNF790, ZNF821, ZNF865, ZNF878, ZNFX1, ZNRD2, ZRANB1, ZUP1
